Organism: Homo sapiens
Source: Enrichr library Enrichr Users Contributed Lists 2020
Set type: gene lists contributed by users
Resource: https://maayanlab.cloud/Enrichr

Genes (20):
IGF1, PRKAG2, EGF, LEP, ADIPOQ, IRS1, INSR, PRKAA1, PRKAG1, PRKAG3, PPARG, IRS2, PRKAA2, LEPR, NCOA1, RXRA, INS, PTPN1, AKT1, NCOA2

Gene set: Adiponectin receptor
